Therapeutic Target Database, discontinued target

Drugs by highest clinical status
Discontinued in Phase 1/2: AVI-4065

Function: Core protein packages viral RNA to form a viral nucleocapsid, and promotes virion budding. Modulates viral translation initiation by interacting with HCV IRES and 40S ribosomal subunit. Also regulates many host cellular functions such as signaling pathways and apoptosis. Prevents the establishment of cellular antiviral state by blocking the interferon-alpha/beta (IFN-alpha/beta) and IFN-gamma signaling pathways and by inducing human STAT1 degradation. Thought to play a role in virus-mediated cell transformation leading to hepatocellular carcinomas. Interacts with, and activates STAT3 leading to cellular transformation. May repress the promoter of p53, and sequester CREB3 and SP110 isoform 3/Sp110b in the cytoplasm. Also represses cell cycle negative regulating factor CDKN1A, thereby interrupting an important check point of normal cell cycle regulation. Targets transcription factors involved in the regulation of inflammatory responses and in the immune response: suppresses NK-kappaB activation, and activates AP-1. Could mediate apoptotic pathways through association with TNF-type receptors TNFRSF1A and LTBR, although its effect on death receptor-induced apoptosis remains controversial. Enhances TRAIL mediated apoptosis, suggesting that it might play a role in immune-mediated liver cell injury. Seric core protein is able to bind C1QR1 at the T-cell surface, resulting in down-regulation of T-lymphocytes proliferation. May transactivate human MYC, Rous sarcoma virus LTR, and SV40 promoters. May suppress the human FOS and HIV-1 LTR activity. Alters lipid metabolism by interacting with hepatocellular proteins involved in lipid accumulation and storage. Core protein induces up-regulation of FAS promoter activity, and thereby probably contributes to the increased triglyceride accumulation in hepatocytes (steatosis) (By similarity).
EC number: EC 3.4.21.98
Synonyms: HCV Hepacivirin mRNA; HCV NS3P mRNA; HCV p70 Mrna
Gene: HCV NS3 mRNA
Target: Hepatitis C virus NS3 helicase messenger RNA (HCV NS3 mRNA)
